lissencephaly 6
Rattus norvegicus, Alliance of Genome Resources disease annotations

A microlissencephaly characterized by severe microcephaly, developmental delay, lissencephaly, pachygyria, and hypoplasia of the corpus callosum that has material basis in homozygous or compound heterozygous mutation in the KATNB1 gene on chromosome 16q21.

Identifier: DOID:0112236
Synonyms: KATNB1-RELATED CONDITION; LIS6; lissencephaly 6 with microcephaly
Parent terms: is a autosomal recessive disease; is a microlissencephaly; is a microcephaly
Evidence codes: IEA electronic annotation

Associated genes (1):
- Katnb1 (katanin regulatory subunit B1): implicated via orthology, IEA based on KATNB1 (Hsa)
